GO term: interneuron migration
Species: Rattus norvegicus
Database: Gene Ontology annotations
Description: The orderly movement of an interneuron from one site to another.
Identifier: GO:1904936
Synonyms: inter neuron migration; inter-neuron migration
Parent terms: is a neuron migration
Child terms with annotated genes: cerebral cortex GABAergic interneuron migration (6)
Aspect: biological process
Evidence codes: ISO sequence orthology

Genes annotated directly (2):
- Evx1 (even-skipped homeobox 1): acts upstream of or within, ISO
- Sox1 (SRY-box transcription factor 1): involved in, ISO

Further genes annotated to more specific terms (6):
- Arx (aristaless related homeobox)
- Cntn2 (contactin 2)
- Drd1 (dopamine receptor D1)
- Drd2 (dopamine receptor D2)
- Fezf2 (Fez family zinc finger 2)
- Lhx6 (LIM homeobox 6)
